Gene set: PMC4383744 F2
Species: Homo sapiens
Database: Enrichr library PFOCR Pathways 2023
Study: PMC4383744
Set type: genes read from a pathway figure of a published paper
Resource: https://pfocr.wikipathways.org/

Genes (11):
C1S, C1S1, C1S2, C2, C3, C5, C9, CP, CR1, CR2, TCN1
